# nuclear receptor-mediated steroid hormone signaling pathway

Organism: Drosophila melanogaster
Source: Gene Ontology annotations
Aspect: biological process
Evidence codes: IEA electronic annotation

A nuclear receptor-mediated signaling pathway initiated by a steroid binding to an intracellular receptor of the nuclear receptor protein family, and ending with regulation of a downstream cellular process, e.g. transcription.

Genes annotated directly: involved in, IEA (4):
Hnf4, usp, dsf, ERR

Further genes annotated to more specific terms (6):
Oatp74D, EcR, CG5515, Set2, TP53INP, CG15605

Identifier: GO:0030518
Synonyms: intracellular steroid hormone receptor signaling pathway
Parent terms: is a steroid hormone receptor signaling pathway; is a nuclear receptor-mediated signaling pathway
Child terms with annotated genes: androgen receptor signaling pathway (2); ecdysone receptor signaling pathway (5)
